Organism: Aspergillus nidulans FGSC A4
Source: Gene Ontology annotations
Aspect: biological process
Evidence codes: IBA biological aspect of ancestor; IEA electronic annotation; ISS sequence or structural similarity

Genes annotated directly (1):
- cym1 (pitrilysin family metalloprotease cym1): involved in, IEA; ISS

Genes annotated directly: involved in, IBA; IEA (29):
- admA (ADAM family of metalloprotease ADM-A)
- admB (ADAM family of metalloprotease ADM-B)
- AN10522
- ANIA_01638 (M1 family metallopeptidase)
- ANIA_02157 (aspartyl protease pepAa)
- ANIA_02903 (proteinase A)
- ANIA_03020 (uncharacterized protein)
- ANIA_03377 (A4/G1 family peptidase)
- ANIA_03918 (uncharacterized protein)
- ANIA_04282 (M1 family metallopeptidase)
- ANIA_04422 (protein pepAd)
- ANIA_05588 (i-AAA protease YME1)
- ANIA_06686 (uncharacterized protein)
- ANIA_07121 (M14 family metallopeptidase)
- ANIA_07159 (S53 family peptidase)
- ANIA_07201 (S53 family peptidase)
- ANIA_07515 (A4/G1 family peptidase)
- ANIA_08044 (a-pheromone processing metallopeptidase Ste23)
- ANIA_08102 (aspartyl protease pepAc)
- ANIA_08445 (M28 family metallopeptidase)
- ANIA_09372 (uncharacterized protein)
- ANIA_10351 (M18 family aminopeptidase)
- ANIA_11070 (M18 family aminopeptidase)
- dapB (protein ste13)
- ddi1
- dpp4
- lap1 (putative aminopeptidase lap1)
- palB
- prtB

Genes annotated directly: involved in, IEA (61):
alp1, AN0122, AN0369, AN10929, AN3393, AN4404, AN5812, AN7962, ANIA_00224, ANIA_00747, ANIA_00750, ANIA_00871, ANIA_01104, ANIA_01320, ANIA_01426, ANIA_01573, ANIA_01850, ANIA_02092, ANIA_02194, ANIA_02366, ANIA_02689, ANIA_02972, ANIA_03091, ANIA_03149, ANIA_03321,
ANIA_03407, ANIA_03943, ANIA_03959, ANIA_04286, ANIA_04557, ANIA_05199, ANIA_05432, ANIA_06399, ANIA_06448, ANIA_06487, ANIA_06841, ANIA_07231, ANIA_08192, ANIA_08312, ANIA_09003, ANIA_09122, ANIA_10030, ANIA_10198, ANIA_10381, ANIA_10456, ANIA_10513, ANIA_10540, ANIA_10673, ANIA_10900, ANIA_11231,
atg4, bimB, cp1, cpyA, dpp5, fpaI, kex1, kexB, pim1, rpnL, sxa2

Genes annotated directly: involved in, IBA (9):
AN0832, ANIA_01582, ANIA_01780, ANIA_01879, ANIA_02503, ANIA_03459, ANIA_03882, casA, pepP

Shown not to apply (1):
- ecm14: involved in, IBA

Further genes annotated to more specific terms (6):
ANIA_00910, ANIA_01372, ANIA_06528, atp23, prp8, PSD2

GO term: proteolysis
The hydrolysis of proteins into smaller polypeptides and/or amino acids by cleavage of their peptide bonds.
Identifier: GO:0006508
Synonyms: peptidolysis
Parent terms: is a protein metabolic process
Child terms with annotated genes: protein processing (18); membrane protein proteolysis (1)
